microRNA set: Rplp0
Species: Mus musculus
Database: miEAA, miRTarBase mature

microRNAs (4):
mmu-miR-292a-5p mmu-miR-495-3p mmu-miR-290a-5p mmu-miR-1192
